# Vessels, Esophagus

Organism: Homo sapiens
Source: singleCellBase
Tissue: Esophagus

Markers, PMID 31892341 (2):
VWF, CCL21

Papers: scRNA-seq assessment of the Human lung, spleen, and esophagus tissue stability after cold preservation
